17-alpha-hydroxylase deficiency
Homo sapiens, Enrichr library Rare Diseases AutoRIF Gene Lists

Set type: genes associated with a disease
Resource: https://amp.pharm.mssm.edu/geneshot/

Genes (21):
- AIDA (axin interactor, dorsalization associated)
- CGA (glycoprotein hormones, alpha polypeptide)
- CRH (corticotropin releasing hormone)
- CYP11A1 (cytochrome P450 family 11 subfamily A member 1)
- CYP11B1 (cytochrome P450 family 11 subfamily B member 1)
- CYP11B2 (cytochrome P450 family 11 subfamily B member 2)
- CYP17A1 (cytochrome P450 family 17 subfamily A member 1)
- CYP19A1 (cytochrome P450 family 19 subfamily A member 1)
- CYP21A2 (cytochrome P450 family 21 subfamily A member 2)
- CYP3A4 (cytochrome P450 family 3 subfamily A member 4)
- CYP3A5 (cytochrome P450 family 3 subfamily A member 5)
- KARS1 (lysyl-tRNA synthetase 1)
- KIT (KIT proto-oncogene, receptor tyrosine kinase)
- MAL (mal, T cell differentiation protein (MAL blood group))
- NR0B1 (nuclear receptor subfamily 0 group B member 1)
- PGD (phosphogluconate dehydrogenase)
- POMC (proopiomelanocortin)
- SRD5A2 (steroid 5 alpha-reductase 2)
- SRY (sex determining region Y)
- TERT (telomerase reverse transcriptase)
- TG (thyroglobulin)
